Phenotype: Trigonocephaly
Species: Homo sapiens
Database: Human Phenotype Ontology gene annotations
Description: Wedge-shaped, or triangular head, with the apex of the triangle at the midline of the forehead and the base of the triangle at the occiput.
Identifier: HP:0000243
Synonyms: Triangular cranium shape; Triangular skull shape; Wedge shaped cranium; Wedge shaped skull
Parent terms: is a Abnormal calvaria morphology

Genes with this phenotype in their diseases (48):
- CHD4 (chromodomain helicase DNA binding protein 4): Sifrim-Hitz-Weiss syndrome (OMIM:617159)
- PDHX (pyruvate dehydrogenase complex component X): pyruvate dehydrogenase E3-binding protein deficiency (OMIM:245349)
- USP7 (ubiquitin specific peptidase 7): Hao-Fountain syndrome due to USP7 mutation (OMIM:616863, 1/7)
- GPC3 (glypican 3): Simpson-Golabi-Behmel syndrome type 1 (OMIM:312870, 1/1)
- SOX4 (SRY-box transcription factor 4): Coffin-Siris syndrome 10 (OMIM:618506, 1/4)
- ASXL3 (ASXL transcriptional regulator 3): Bainbridge-Ropers syndrome (OMIM:615485, 2/7)
- GLI3 (GLI family zinc finger 3): Pallister-Hall syndrome (ORPHA:672, very rare); Greig cephalopolysyndactyly syndrome (OMIM:175700)
- FLCN (folliculin): Potocki-Lupski syndrome (OMIM:610883)
- LMNB1 (lamin B1): microcephaly 26, primary, autosomal dominant (OMIM:619179, 1/7)
- CD96 (CD96 molecule): C syndrome (OMIM:211750); C syndrome (ORPHA:1308, very frequent)
- RB1 (RB transcriptional corepressor 1): Monosomy 13q14 syndrome (ORPHA:1587, frequent)
- DPF2 (double PHD fingers 2): Coffin-Siris syndrome 7 (OMIM:618027, 1/8)
- ERI1 (exoribonuclease 1): spondyloepimetaphyseal dysplasia, Guo-Campeau type (OMIM:620663, 1/1)
- ARHGEF9 (Cdc42 guanine nucleotide exchange factor 9): Hyperekplexia-epilepsy syndrome (ORPHA:163985, occasional); developmental and epileptic encephalopathy, 8 (OMIM:300607, 1/2)
- RAI1 (retinoic acid induced 1): Potocki-Lupski syndrome (OMIM:610883)
- GTF2H5 (general transcription factor IIH subunit 5): trichothiodystrophy 3, photosensitive (OMIM:616395, 1/1)
- ACTG1 (actin gamma 1): Baraitser-winter syndrome 2 (OMIM:614583, 7/7); Baraitser-Winter cerebrofrontofacial syndrome (ORPHA:2995, frequent)
- GNPTAB (N-acetylglucosamine-1-phosphate transferase subunits alpha and beta): mucolipidosis type II (OMIM:252500, 1/7); mucolipidosis type III, alpha/beta (OMIM:252600, 1/1)
- DPH1 (diphthamide biosynthesis 1): developmental delay with short stature, dysmorphic facial features, and sparse hair 1 (OMIM:616901); Craniofacial dysplasia-short stature-ectodermal anomalies-intellectual disability syndrome (ORPHA:459061, frequent)
- DPM2 (dolichyl-phosphate mannosyltransferase subunit 2, regulatory): Congenital muscular dystrophy with intellectual disability and severe epilepsy (ORPHA:329178, occasional)
- MEGF8 (multiple EGF like domains 8): MEGF8-related Carpenter syndrome (OMIM:614976, 2/10)
- ADNP (activity dependent neuroprotector homeobox): Helsmoortel-Van der Aa syndrome (ORPHA:404448, occasional)
- FGFR1 (fibroblast growth factor receptor 1): Trigonocephaly 1 (OMIM:190440, 1/1); Non-syndromic metopic craniosynostosis (ORPHA:3366, very frequent)
- ZIC2 (Zic family zinc finger 2): holoprosencephaly 5 (OMIM:609637)
- EFTUD2 (elongation factor Tu GTP binding domain containing 2): mandibulofacial dysostosis-microcephaly syndrome (OMIM:610536); Mandibulofacial dysostosis-microcephaly syndrome (ORPHA:79113, very frequent)
- MYSM1 (Myb like, SWIRM and MPN domains 1): Congenital progressive bone marrow failure-B-cell immunodeficiency-skeletal dysplasia syndrome (ORPHA:508542, occasional)
- FLI1 (Fli-1 proto-oncogene, ETS transcription factor): Jacobsen syndrome (ORPHA:2308, occasional)
- C2CD3 (C2 domain containing 3 centriole elongation regulator): Orofaciodigital syndrome type 14 (ORPHA:434179, frequent); orofaciodigital syndrome type 14 (OMIM:615948, 1/1)
- LMNB2 (lamin B2): microcephaly 27, primary, autosomal dominant (OMIM:619180, 1/5)
- CACHD1 (cache domain containing 1): Davis-Wells syndrome (OMIM:621566, 1/6)
- NUP188 (nucleoporin 188): sandestig-stefanova syndrome (OMIM:618804, 2/2)
- PAN2 (poly(A) specific ribonuclease subunit PAN2): developmental delay with variable cardiac and renal congenital anomalies and dysmorphic facies (OMIM:621384, 1/1)
- HUWE1 (HECT, UBA and WWE domain containing E3 ubiquitin protein ligase 1): intellectual developmental disorder, X-linked, syndromic, Turner type (OMIM:309590)
- PPP3CA (protein phosphatase 3 catalytic subunit alpha): arthrogryposis, cleft palate, craniosynostosis, and impaired intellectual development (OMIM:618265, 1/2)
- DPM1 (dolichyl-phosphate mannosyltransferase subunit 1, catalytic): DPM1-CDG (ORPHA:79322, occasional)
- IL11RA (interleukin 11 receptor subunit alpha): craniosynostosis and dental anomalies (OMIM:614188, occasional)
- MSX2 (msh homeobox 2): craniosynostosis 2 (OMIM:604757, 1/8)
- PLOD1 (procollagen-lysine,2-oxoglutarate 5-dioxygenase 1): Kyphoscoliotic Ehlers-Danlos syndrome due to lysyl hydroxylase 1 deficiency (ORPHA:1900, very rare)
- FRMPD4 (FERM and PDZ domain containing 4): intellectual developmental disorder, X-linked 104 (OMIM:300983, 1/10)
- FREM1 (FRAS1 related extracellular matrix 1): trigonocephaly 2 (OMIM:614485, 3/3); Non-syndromic metopic craniosynostosis (ORPHA:3366, very frequent)
- SLC6A9 (solute carrier family 6 member 9): atypical glycine encephalopathy (OMIM:617301)
- ASXL1 (ASXL transcriptional regulator 1): Bohring-Opitz syndrome (ORPHA:97297, frequent); Bohring-Opitz syndrome (OMIM:605039, 6/7)
- KLHL20 (kelch like family member 20): neurodevelopmental disorder with early-onset seizures, facial dysmorphism, and behavioral abnormalities (OMIM:621390, 1/1)
- DPH2 (diphthamide biosynthesis 2): Craniofacial dysplasia-short stature-ectodermal anomalies-intellectual disability syndrome (ORPHA:459061, frequent)
- IFT140 (intraflagellar transport 140): short-rib thoracic dysplasia 9 with or without polydactyly (OMIM:266920, 1/1)
- ACTB (actin beta): Baraitser-Winter syndrome 1 (OMIM:243310); Baraitser-Winter cerebrofrontofacial syndrome (ORPHA:2995, frequent)
- FGFR2 (fibroblast growth factor receptor 2): Familial scaphocephaly syndrome, McGillivray type (ORPHA:168624, occasional)
- PTCH1 (patched 1): Monosomy 9q22.3 syndrome (ORPHA:77301, very frequent)
